Organism: Homo sapiens
Source: Gene Ontology annotations
Aspect: molecular function
Evidence codes: IEA electronic annotation

Genes annotated directly (1):
- INPP5E (inositol polyphosphate-5-phosphatase E): enables, IEA

Further genes annotated to more specific terms (10):
OCRL PIP4P2 FIG4 SYNJ2 INPP5J INPP5K INPP5B SYNJ1 PIP4P1 INPP5D

GO term: phosphatidylinositol-4,5-bisphosphate phosphatase activity
Catalysis of the reaction: 1-phosphatidyl-1D-myo-inositol 4,5-bisphosphate + H2O = 1-phosphatidyl-1D-myo-inositol phosphate + phosphate.
Identifier: GO:0106019
Parent terms: is a phosphatidylinositol bisphosphate phosphatase activity
Child terms with annotated genes: phosphatidylinositol-4,5-bisphosphate 5-phosphatase activity (9); phosphatidylinositol-4,5-bisphosphate 4-phosphatase activity (2)
